# abnormal male urethra morphology

Organism: Mus musculus (genes given as human orthologs)
Source: Harmonizome dataset MPO Gene-Phenotype Associations
Set type: phenotype
Association: gene-phenotype associations from phenotyping studies of knockout mice
Measurement: association by various assays depending on phenotype

any structural anomaly of the male fibromuscular tubular canal which extends from the internal urethral orifice in the urinary bladder to the external urethral orifice at the tip of the penis and provides an exit for urine as well as semen during ejaculation; the male urethra is longer than the urethra of females and comprises three major portions, the (i) prostatic, (ii) membranous (aka intermediate), and (iii) cavernous (aka spongy or penile) (Mammalian Phenotype Ontology, MP_0011776)

Genes (1):
HTR3A

Link: http://www.informatics.jax.org/searches/Phat.cgi?id=MP:0011776
